# GO0001963 synaptic transmission dopaminergic

Organism: Homo sapiens
Source: miEAA, miRWalk GO mature

microRNAs (8):
hsa-let-7d, hsa-miR-124-3p, hsa-miR-142-3p, hsa-miR-155-5p, hsa-miR-16-5p, hsa-miR-26b-5p, hsa-miR-335-5p, hsa-miR-504-5p
